glucosidase activity
Sus scrofa, Gene Ontology annotations

Catalysis of the hydrolysis of glucosyl compounds, substances containing a group derived from a cyclic form of glucose or a glucose derivative.

Identifier: GO:0015926
Parent terms: is a hydrolase activity, hydrolyzing O-glycosyl compounds
Child terms with annotated genes: beta-glucosidase activity (6); protein-glucosylgalactosylhydroxylysine glucosidase activity (1); alpha-glucosidase activity (8)
Aspect: molecular function
Evidence codes: IEA electronic annotation

Genes annotated directly (1):
- MOGS (mannosyl-oligosaccharide glucosidase): enables, IEA

Further genes annotated to more specific terms (14):
GBA3, GAA, LCTL, SI, GBA1, GANAB, LOC100625807, MGAM2, GBA2, PGGHG, LOC100625897, MGAM, GANC, AGL
